INSR (insulin receptor) (part 1 of 2)
Homo sapiens, GTRD 20.06

Method: at least one ChIP-seq meta-cluster of the factor in the promoter, -1000 to +100 bp from the transcription start site

Bound genes (4992):
AAAS, AADAT, AAK1, AAMP, AAR2, AARS2, ABCA11P, ABCB6, ABCB8, ABCC11, ABCC5, ABCD4, ABCF2, ABCF3, ABHD14B, ABHD17B, ABHD5, ABI1, ABLIM1, ABLIM2, ABRAXAS2, ABTB1, AC002310.2, AC002310.4, AC002470.1,
AC004803.1, AC004839.2, AC005229.4, AC005280.1, AC005332.4, AC005523.1, AC006115.1, AC006238.1, AC007405.2, AC007881.3, AC008403.3, AC008572.1, AC008686.1, AC008750.5, AC008764.6, AC009118.2, AC009133.4, AC009163.7, AC009403.2, AC009961.1, AC010319.3, AC010654.1, AC010761.2, AC010997.2, AC010997.3,
AC011445.2, AC012306.2, AC012313.9, AC012358.3, AC012485.1, AC012676.3, AC013394.1, AC015795.1, AC015802.4, AC015849.2, AC015912.3, AC016027.1, AC016257.1, AC016773.1, AC017100.1, AC020765.2, AC020910.5, AC021016.3, AC022113.1, AC022509.3, AC022613.2, AC023509.3, AC026691.1, AC026770.1, AC026803.2,
AC034102.3, AC068205.2, AC068473.5, AC068675.1, AC068724.1, AC068831.6, AC068987.2, AC069185.1, AC073263.2, AC073508.3, AC073842.2, AC074032.1, AC074044.1, AC074050.2, AC078846.1, AC078909.1, AC079447.1, AC087239.1, AC090360.1, AC090527.3, AC090844.2, AC091212.1, AC091271.1, AC092117.1, AC092119.3,
AC092143.2, AC092279.1, AC092634.4, AC092807.3, AC092944.1, AC093152.1, AC093249.2, AC093512.1, AC093677.2, AC097532.2, AC098614.1, AC098850.2, AC098934.4, AC099684.3, AC100778.2, AC100778.3, AC100835.1, AC103691.1, AC103952.1, AC104662.2, AC110769.2, AC114730.1, AC117394.2, AC118553.1, AC119427.1,
AC120024.1, AC125494.1, AC127002.2, AC131235.3, AC132872.1, AC134349.1, AC134682.1, AC135048.3, AC135050.5, AC137590.2, AC137630.3, AC139530.1, AC142472.1, AC145207.2, AC145285.3, AC233992.3, AC243585.2, AC245014.3, AC245052.1, ACACA, ACAD11, ACAD8, ACAD9, ACADL, ACADSB,
ACADVL, ACAP2, ACBD5, ACE, ACKR2, ACLY, ACO2, ACOT13, ACP2, ACP6, ACSF3, ACSL3, ACSS3, ACTB, ACTG1, ACTN4, ACTR10, ACTR1A, ACTR3, ACTR3C, ACVR2A, ACY1, ACYP2, AD000671.3, ADAM17,
ADAMTS9, ADAMTSL4, ADAP2, ADARB1, ADAT1, ADAT2, ADAT3, ADCK1, ADCK5, ADCY6, ADD3, ADGRA3, ADGRB3, ADGRG6, ADIPOR1, ADK, ADO, ADPGK, ADPRM, ADPRS, ADSL, ADSS2, AEBP2, AFF1, AFF4,
AFF4-DT, AFG1L, AFG3L2, AFMID, AGA, AGAP1, AGFG1, AGK, AGK-DT, AGL, AGO3, AGPS, AGPS-DT, AHCTF1, AHCY, AHCYL2, AHDC1, AHSA1, AIMP2, AIRIM, AK3, AK6, AKAP1, AKAP1-DT, AKAP10,
AKAP13, AKAP17A, AKAP19, AKAP7, AKAP8, AKIRIN2, AKR7A2, AL031432.3, AL031665.2, AL033528.2, AL034428.1, AL117335.1, AL118558.3, AL133551.1, AL135905.1, AL136131.3, AL136301.1, AL137802.2, AL137856.1, AL138762.1, AL138966.2, AL139099.4, AL139286.2, AL158211.3, AL160291.1,
AL353708.1, AL353708.3, AL353771.1, AL356488.2, AL356652.1, AL358790.1, AL358933.1, AL359397.1, AL359878.1, AL365356.4, AL365436.2, AL390294.1, AL392172.1, AL513320.1, AL596087.3, AL691403.2, AL691482.3, AL731577.2, ALDH3A2, ALDH4A1, ALDH7A1, ALDOA, ALG1, ALG10, ALG10B,
ALG11, ALG14, ALG2, ALG3, ALG5, ALG6, ALG8, ALKAL2, ALKBH1, ALKBH3, ALKBH4, ALKBH8, AMD1, AMMECR1L, AMN1, AMN1-AS1, AMT, ANAPC1, ANAPC4, ANAPC5, ANAPC7, ANGEL2, ANGPTL4, ANKEF1, ANKLE2,
ANKMY1, ANKRD11, ANKRD13C, ANKRD13C-DT, ANKRD16, ANKRD17, ANKRD17-DT, ANKRD24, ANKRD40, ANKRD54, ANKRD63, ANKRD65, ANKS3, ANO10, ANO6, ANTKMT, ANTXR1, ANXA11, ANXA4, ANXA5, AP000769.2, AP000894.4, AP001160.3, AP001178.1, AP001412.1,
AP003068.1, AP004609.3, AP1G1, AP1S3, AP2M1, AP2S1, AP3S2, AP5Z1, APBA3, APBB2, APC, APH1A, API5, APIP, APLF, APLP2, APMAP, APOA1, APOA2, APOB, APPL2, APRT, APTX, AQR, ARAP1,
AREL1, ARF4, ARFGAP1, ARFGEF2, ARFGEF3, ARFRP1, ARHGAP1, ARHGAP10, ARHGAP19, ARHGAP19-SLIT1, ARHGAP27, ARHGAP32, ARHGAP44, ARHGDIA, ARHGEF1, ARHGEF19, ARHGEF7, ARID1A, ARID1B, ARID4B, ARID5A, ARID5B, ARIH1, ARIH2, ARK2N,
ARL1, ARL15, ARL2BP, ARL4D, ARL5B, ARL6, ARL6IP1, ARL6IP4, ARL8B, ARMC8, ARMH3, ARMH4, ARPC4, ARPC4-TTLL3, ARPC5L, ARPP19, ARRDC3, ARSK, ARV1, ASAH2B, ASB13, ASCL1, ASH1L, ASIC1, ASPH,
ASPHD1, ASPSCR1, ASXL1, ATAD3A, ATE1, ATF1, ATF3, ATF4, ATF5, ATF7IP2, ATG10, ATG13, ATG14, ATG16L1, ATG4A, ATG4B, ATG4C, ATIC, ATL3, ATOH8, ATP11C, ATP13A1, ATP13A2, ATP13A4, ATP1B1,
ATP5F1B, ATP5F1D, ATP5F1E, ATP5MF, ATP5MF-PTCD1, ATP5MK, ATP5PO, ATP6V0B, ATP6V0C, ATP6V1G2, ATP6V1G2-DDX39B, ATP7B, ATP8B1-AS1, ATPAF2, ATRAID, ATRN, ATXN10, ATXN1L, ATXN2, ATXN2-AS, ATXN2L, AUNIP, AUP1, AURKA, AURKAIP1,
AXIN2, AZIN1, B2M, B3GALNT2, B3GALT6, B3GALT9, B4GALNT1, B4GALT3, B4GALT4, B4GALT6, B4GALT7, B4GAT1, B4GAT1-DT, BABAM1, BAG3, BAG5, BAHCC1, BAIAP2, BAIAP2-DT, BAMBI, BANF1, BANP, BARD1, BBS10, BBS2,
BBS9, BCAM, BCAP29, BCAR3, BCAT2, BCKDK, BCL11A, BCL11B, BCL2L11, BCL7C, BCORL1, BDNF-AS, BECN1, BET1, BFAR, BFSP1, BHLHE40, BICC1, BICD1, BICD2, BICRAL, BIRC5, BIVM, BLOC1S6, BLTP3B,
BLTP3B-DT, BMAL2, BMP2K, BMP2K-DT, BMP4, BMS1, BMS1P4, BMS1P4-AGAP5, BNIP3, BOD1, BOD1L1, BOLA1, BOLA3, BOLA3-DT, BORCS7, BORCS8, BRCA2, BRD2, BRD3, BRD8, BRD9, BRF1, BRF2, BRI3, BRIX1,
BRME1, BRMS1, BRMS1L, BRPF1, BRWD1, BSG, BTBD1, BTBD10, BTBD3, BTG1, BTG2, BTG2-DT, BTRC, BUB1B, BUB3, BUD23, BUD31, BX284668.6, C10orf143, C10orf88, C11orf58, C11orf68, C11orf98, C12orf43, C12orf57,
C15orf40, C15orf61, C16orf86, C16orf95, C16orf95-DT, C17orf58, C17orf75, C18orf32, C19orf12, C19orf44, C19orf48P, C19orf53, C1orf159, C1orf174, C1orf52, C1RL, C1RL-AS1, C2CD2L, C2orf15, C2orf42, C2orf69, C2orf72, C3, C3orf38, C4orf36,
C4orf46, C5orf24, C5orf63, C6orf120, C6orf52, C6orf62, C6orf89, C7orf25, C8orf33, C8orf44, C8orf76, C9orf43, C9orf78, C9orf85, CAAP1, CAB39, CABLES1, CACHD1, CACTIN, CACYBP, CADM1, CAGE1, CALCOCO1, CALM1, CALM2,
CALR, CALR3, CAMK2N1, CAMKMT, CAMTA1, CAND1, CANT1, CANX, CAP1P2, CAPG, CAPN10, CAPN15, CAPN2, CAPN7, CAPS2, CAPZB, CARF, CARMIL2, CARS1, CARS2, CASC3, CASD1, CASP3, CASP7, CASP9,
CATSPER2P1, CBFB, CBLN3, CBR3-AS1, CBR4, CBX1, CBX3, CBX4, CBX5, CC2D1A, CCAR2, CCDC107, CCDC117, CCDC121, CCDC124, CCDC126, CCDC138, CCDC146, CCDC150, CCDC157, CCDC163, CCDC174, CCDC18, CCDC191, CCDC22,
CCDC28A, CCDC28A-AS1, CCDC43, CCDC47, CCDC51, CCDC59, CCDC66, CCDC7, CCDC77, CCDC88A, CCDC88C, CCDC88C-DT, CCDC90B, CCDC97, CCN2, CCNC, CCND1, CCND3, CCNDBP1, CCNE2, CCNJ, CCNJL, CCNL1, CCNL2, CCNT2,
CCNY, CCNYL1, CCP110, CCPG1, CCT3, CCT6P3, CCT7, CCZ1, CCZ1B, CCZ1P1, CD109-AS1, CD276, CD2BP2, CD72, CDC123, CDC16, CDC25A, CDC25B, CDC25C, CDC26, CDC34, CDC40, CDC45, CDC6, CDCA3,
CDCA5, CDCA7, CDCA8, CDH13-AS2, CDIN1, CDIP1, CDK13, CDK5, CDK5RAP1, CDK5RAP2, CDK8, CDK9, CDKL1, CDKN1A, CDKN3, CDV3, CEBPA, CEBPA-DT, CELF1, CEMIP2, CENPA, CENPB, CENPC, CENPK, CENPL,
CENPO, CENPP, CENPT, CENPV, CENPX, CEP120, CEP128, CEP162, CEP170, CEP192, CEP20, CEP290, CEP350, CEP44, CEP57, CEP57L1, CEP68, CEP76, CEP78, CEP95, CEP97, CERS6, CERT1, CETN3, CETN3-AS1,
CFAP61, CFAP96, CFAP99, CFDP1, CFL1, CFL2, CGGBP1, CHAC2, CHAMP1, CHCHD1, CHCHD2, CHCHD3, CHCHD4, CHCHD5, CHCHD6, CHCHD7, CHD2, CHD9, CHDH, CHEK1, CHEK2, CHERP, CHFR, CHKB, CHKB-CPT1B,
CHKB-DT, CHML, CHMP4A, CHMP4B, CHMP7, CHN1, CHN2, CHRNB1, CHST3, CHST6, CHTF8, CIAO1, CIAO2A, CIAO3, CIAPIN1, CIB2, CIC, CIRBP, CISD2, CITED2, CITED4, CLASP1, CLCN2, CLCN7, CLDN1,
CLDN12, CLDN16, CLDN23, CLDND1, CLEC16A, CLEC4OP, CLHC1, CLIC4, CLINT1, CLK3, CLN5, CLN6, CLP1, CLPB, CLPP, CLPTM1L, CLTA, CLTC, CLU, CLUHP3, CMAS, CMBL, CMC1, CMTM7, CMTR2,
CNBD2, CNBP, CNIH4, CNN2, CNNM4, CNOT1, CNOT2, CNOT4, CNPY2, CNPY4, CNST, CNTD1, COA3, COA5, COA7, COA8, COG2, COG4, COL6A1, COL6A4P1, COMMD1, COMMD10, COMMD2, COMMD3, COMMD3-BMI1,
COMMD7, COMMD9, COP1, COPB1, COPE, COPS6, COPS7B, COPS8, COPS8-DT, COPZ1, COQ4, COQ5, COQ8A, COQ9, CORO7, COTL1, COX10, COX10-DT, COX11, COX14, COX16, COX18, COX7C, COXFA4, COXFA4L3,
CPAP, CPE, CPEB3, CPNE1, CPSF1, CPSF2, CPSF6, CPTP, CRACD, CRBN, CRCP, CREB1, CREB3, CREB3L4, CREBL2, CRIM1, CRIM1-DT, CRK, CRLS1, CRNKL1, CROCCP2, CRTAP, CRTC2, CRY2, CRYL1,
CRYM, CRYZL2P, CRYZL2P-SEC16B, CSF3R, CSKMT, CSNK1D, CSNK1G3, CSNK2A1, CSNK2B, CSRNP2, CST3, CSTF1, CSTF2T, CTBP2, CTDP1, CTDP1-DT, CTDSP1, CTIF, CTNNA1, CTNNA1-AS1, CTNNB1, CTNNBIP1, CTNNBL1, CTNS, CTPS1,
CTR9, CTSA, CTSB, CTU1, CUL1, CUL4A, CUL5, CUL7, CUX1, CWC15, CWC22, CWC25, CWC27, CWF19L1, CX3CL1, CXXC1, CYB561A3, CYB561D1, CYB561D2, CYB5D1, CYB5R4, CYBRD1, CYCS, CYP11A1, CYP20A1,
CYP26A1, CYP2W1, CYP51A1, CYREN, CYTH2, CZIB, CZIB-DT, D2HGDH, DAAM1, DACT1, DAGLB, DALRD3, DANCR, DAP, DAP-DT, DARS2, DBNL, DBR1, DCAF1, DCAF17, DCAF6, DCAF8, DCAKD, DCBLD2, DCDC2,
DCLRE1A, DCP1A, DCP2, DCTD, DCTN5, DCUN1D1, DCXR, DCXR-DT, DDA1, DDB1, DDHD1, DDHD1-DT, DDI2, DDIT3, DDIT4, DDOST, DDX1, DDX19A, DDX19A-DT, DDX19B, DDX23, DDX25, DDX42, DDX47, DDX49,
DDX5, DDX50, DDX51, DDX55, DDX59, DDX6, DECR1, DEDD, DEK, DELE1, DENND10, DENND1A, DENND4C, DENND5A, DENND6B, DENR, DEPDC5, DEPP1, DESI2, DFFA, DGAT1, DGCR8, DGKD, DHCR24, DHDDS,
DHH-AS1, DHRS12, DHRS13, DHRS2, DHRS3, DHX29, DHX30, DHX32, DHX33, DHX36, DHX38, DIABLO, DIAPH3, DIDO1, DIMT1, DIPK2A, DIS3L2, DKK1, DLG4, DLGAP4, DLL4, DLX1, DMAC2L, DMAP1, DMWD,
DNAAF19, DNAAF4, DNAAF4-CCPG1, DNAAF8, DNAI7, DNAJA1, DNAJA3, DNAJB1, DNAJB11, DNAJB12, DNAJB9, DNAJC10, DNAJC11, DNAJC14, DNAJC17, DNAJC18, DNAJC19, DNAJC2, DNAJC25, DNAJC25-GNG10, DNAJC27, DNAJC27-AS1, DNAJC30, DNLZ, DNM1,
DNM1L, DNM2, DNMT3B, DNPH1, DNTTIP2, DOCK4, DOCK8, DOLK, DPAGT1, DPF1, DPH2, DPH3, DPH5, DPH5-DT, DPH7, DPM2, DPM3, DPP4, DPP8, DPP9, DPY19L4, DPY30, DPYSL2, DPYSL3, DR1,
DRAM1, DRAP1, DRAXIN, DRC10, DRG2, DSCC1, DSP, DSP-AS1, DSTN, DSTYK, DTNA, DTNB, DTWD1, DUS1L, DUS2, DUS3L, DUSP1, DUSP14, DUSP16, DUSP28, DUSP3, DUSP4, DYM, DYNC1H1, DYNC1I2,
DYNC2LI1, DYNLL1, DYNLL2, DYNLL2-DT, DYNLT1, DYNLT2, DYNLT2B, DZANK1, E2F4, E2F5, E2F6, E4F1, EAPP, EARS2, EBF4, ECD, ECE2, ECPAS, ECSIT, EDC3, EDC4, EDEM2, EDEM3, EDN1, EEF1A1,
EEF1A1P23, EEF1AKMT2, EEF2, EEFSEC, EEPD1, EFCAB14, EFCAB7, EFHD1, EFL1, EFTUD2, EGLN2, EGR4, EHBP1, EHD1, EHHADH, EHMT2, EI24, EIF1, EIF1AD, EIF1B, EIF2AK1, EIF2AK3-DT, EIF2B1, EIF2B4, EIF2B5,
EIF2D, EIF2S2, EIF3D, EIF3F, EIF3H, EIF3L, EIF4A1, EIF4A2, EIF4A3, EIF4E2, EIF4G2, EIF4G3, EIF5, EIF5B, EIF6, ELAC1, ELAVL1, ELF1, ELF3, ELK4, ELMOD2, ELMOD3, ELOA, ELOA-AS1, ELOB,
ELOC, ELOF1, ELOVL1, ELOVL7, ELP6, EMC1, EMC1-AS1, EMC3, EMC6, EMC7, EME2, EML3, EML6, EMSY, EMSY-DT, ENC1, ENDOV, ENKD1, ENO1, ENO1-AS1, ENOX2, ENPP3, ENSG00000064489, ENSG00000100101, ENSG00000105793,
ENSG00000111850, ENSG00000115239, ENSG00000116957, ENSG00000120709, ENSG00000124224, ENSG00000133961, ENSG00000139323, ENSG00000140650, ENSG00000144455, ENSG00000144785, ENSG00000152926, ENSG00000158169, ENSG00000159216, ENSG00000163156, ENSG00000166848, ENSG00000167774, ENSG00000170919, ENSG00000174840, ENSG00000176700, ENSG00000180385, ENSG00000181135, ENSG00000181222, ENSG00000184220, ENSG00000185960, ENSG00000186301,
ENSG00000188002, ENSG00000188223, ENSG00000196295, ENSG00000196605, ENSG00000196826, ENSG00000197912, ENSG00000197943, ENSG00000200084, ENSG00000203761, ENSG00000205534, ENSG00000206120, ENSG00000206828, ENSG00000212127, ENSG00000214439, ENSG00000215154, ENSG00000216775, ENSG00000217801, ENSG00000223725, ENSG00000223745, ENSG00000224032, ENSG00000224043, ENSG00000224311, ENSG00000224358, ENSG00000224467, ENSG00000224505,
ENSG00000225398, ENSG00000225513, ENSG00000225727, ENSG00000225806, ENSG00000225975, ENSG00000225981, ENSG00000226314, ENSG00000226419, ENSG00000226819, ENSG00000226864, ENSG00000226944, ENSG00000227036, ENSG00000227540, ENSG00000227910, ENSG00000228015, ENSG00000228043, ENSG00000228144, ENSG00000228201, ENSG00000228265, ENSG00000228274, ENSG00000228288, ENSG00000228293, ENSG00000228393, ENSG00000228801, ENSG00000229666,
ENSG00000229715, ENSG00000229766, ENSG00000229947, ENSG00000230124, ENSG00000230216, ENSG00000230530, ENSG00000230695, ENSG00000230910, ENSG00000231856, ENSG00000232104, ENSG00000232480, ENSG00000233203, ENSG00000233225, ENSG00000233396, ENSG00000233723, ENSG00000233902, ENSG00000234678, ENSG00000235214, ENSG00000235944, ENSG00000236021, ENSG00000236200, ENSG00000236269, ENSG00000236514, ENSG00000237436, ENSG00000237753,
ENSG00000237854, ENSG00000237945, ENSG00000238287, ENSG00000238290, ENSG00000239523, ENSG00000239985, ENSG00000244513, ENSG00000245322, ENSG00000245904, ENSG00000245910, ENSG00000245958, ENSG00000246250, ENSG00000247324, ENSG00000248121, ENSG00000248275, ENSG00000248587, ENSG00000249240, ENSG00000250299, ENSG00000251015, ENSG00000251298, ENSG00000251445, ENSG00000252211, ENSG00000253320, ENSG00000253603, ENSG00000253669,
ENSG00000254692, ENSG00000254732, ENSG00000254762, ENSG00000254860, ENSG00000254929, ENSG00000255073, ENSG00000255104, ENSG00000255198, ENSG00000255234, ENSG00000255432, ENSG00000255439, ENSG00000255513, ENSG00000255568, ENSG00000255864, ENSG00000255872, ENSG00000256377, ENSG00000256500, ENSG00000256566, ENSG00000256646, ENSG00000256825, ENSG00000257252, ENSG00000257327, ENSG00000257355, ENSG00000257379, ENSG00000257800,
ENSG00000258017, ENSG00000258101, ENSG00000258186, ENSG00000258197, ENSG00000258285, ENSG00000258325, ENSG00000258539, ENSG00000258674, ENSG00000258790, ENSG00000258881, ENSG00000258924, ENSG00000258957, ENSG00000259522, ENSG00000259685, ENSG00000259753, ENSG00000259784, ENSG00000259788, ENSG00000259943, ENSG00000260007, ENSG00000260170, ENSG00000260219, ENSG00000260233, ENSG00000260342, ENSG00000260493, ENSG00000260608,
ENSG00000260657, ENSG00000260729, ENSG00000260735, ENSG00000260778, ENSG00000260806, ENSG00000261029, ENSG00000261067, ENSG00000261071, ENSG00000261130, ENSG00000261202, ENSG00000261423, ENSG00000261427, ENSG00000261459, ENSG00000261717, ENSG00000261886, ENSG00000262099, ENSG00000262294, ENSG00000262304, ENSG00000262583, ENSG00000262633, ENSG00000262660, ENSG00000262879, ENSG00000263020, ENSG00000263307, ENSG00000263809,
ENSG00000263884, ENSG00000263917, ENSG00000263934, ENSG00000264545, ENSG00000264772, ENSG00000264860, ENSG00000264920, ENSG00000265028, ENSG00000266904, ENSG00000266933, ENSG00000266969, ENSG00000267001, ENSG00000267120, ENSG00000267179, ENSG00000267261, ENSG00000267416, ENSG00000267422, ENSG00000267475, ENSG00000267598, ENSG00000267676, ENSG00000267699, ENSG00000267750, ENSG00000267751, ENSG00000268107, ENSG00000268133,
ENSG00000268163, ENSG00000268186, ENSG00000268266, ENSG00000268364, ENSG00000268858, ENSG00000269054, ENSG00000269307, ENSG00000269388, ENSG00000269476, ENSG00000269533, ENSG00000269590, ENSG00000269749, ENSG00000269859, ENSG00000270024, ENSG00000270299, ENSG00000270316, ENSG00000271040, ENSG00000271099, ENSG00000271200, ENSG00000271335, ENSG00000271727, ENSG00000271857, ENSG00000271888, ENSG00000272146, ENSG00000272162,
ENSG00000272195, ENSG00000272273, ENSG00000272277, ENSG00000272297, ENSG00000272524, ENSG00000272657, ENSG00000272663, ENSG00000272677, ENSG00000272693, ENSG00000272721, ENSG00000272741, ENSG00000272853, ENSG00000272888, ENSG00000272894, ENSG00000272896, ENSG00000272916, ENSG00000273047, ENSG00000273106, ENSG00000273154, ENSG00000273269, ENSG00000273299, ENSG00000273341, ENSG00000273734, ENSG00000274430, ENSG00000274760,
ENSG00000274798, ENSG00000275646, ENSG00000276087, ENSG00000276784, ENSG00000276805, ENSG00000277108, ENSG00000277142, ENSG00000277524, ENSG00000277602, ENSG00000277782, ENSG00000277830, ENSG00000278013, ENSG00000278050, ENSG00000278144, ENSG00000278986, ENSG00000279048, ENSG00000279114, ENSG00000279140, ENSG00000279212, ENSG00000279259, ENSG00000279306, ENSG00000279446, ENSG00000279491, ENSG00000279539, ENSG00000279613,
ENSG00000279631, ENSG00000279691, ENSG00000279799, ENSG00000279879, ENSG00000279886, ENSG00000279901, ENSG00000280046, ENSG00000280233, ENSG00000280331, ENSG00000280440, ENSG00000280571, ENSG00000280916, ENSG00000280987, ENSG00000281010, ENSG00000281311, ENSG00000281501, ENSG00000282836, ENSG00000282988, ENSG00000283189, ENSG00000283208, ENSG00000283352, ENSG00000283590, ENSG00000283635, ENTPD1-AS1, ENTPD2,
ENTPD3-AS1, ENTREP3, ENY2, EOGT, EOMES, EP400P1, EPB41L5, EPC1, EPC1-AS1, EPC2, EPHA2, EPHX1, EPM2A-DT, EPS15, EPS8, EPS8L2, ERAL1, ERC1, ERCC3, ERCC6L2, ERCC6L2-AS1, ERH, ERI2, ERI3, ERLEC1,
ERLIN1, ERMARD, ERO1B, ERP44, ERRFI1, ERV3-1, ERVK3-1, ESCO2, ESPL1, ESPN, ESYT1, ETAA1, ETFA, ETFB, ETFDH, ETFRF1, ETNK1, ETNK1-DT, ETS2, ETV2, ETV3, ETV4, EXD2, EXD3, EXO1,
EXO5, EXOC2, EXOC4, EXOSC1, EXOSC3, EXOSC4, EXOSC6, EXOSC7, EXOSC8, EXT1, EYA1, EZR, F2, FAAP20, FABP1, FABP5P3, FADS2, FAM114A2, FAM117A, FAM120A, FAM120AOS, FAM131B-AS2, FAM133B, FAM149B1, FAM168A,
FAM168B, FAM174C, FAM184A, FAM185A, FAM187A, FAM193A, FAM219B, FAM222A, FAM222B, FAM227B, FAM228B, FAM234B, FAM32A, FAM43A, FAM43B, FAM47E, FAM76B, FANCA, FANCG, FANK1, FARP2, FASN, FASTKD1, FASTKD2, FASTKD3,
FBF1, FBH1, FBLN1, FBLN7, FBN1, FBN1-DT, FBXL18, FBXL19, FBXL19-AS1, FBXL5, FBXL6, FBXL9P, FBXO11, FBXO15, FBXO2, FBXO22, FBXO24, FBXO28, FBXO30, FBXO31, FBXO42, FBXO44, FBXO45, FBXO46, FBXO48,
FBXO8, FBXO9, FBXW11, FBXW2, FCF1, FCSK, FDFT1, FDPS, FDXR, FECH, FEM1A, FEM1B, FEN1, FERMT1, FERRY3, FFAR4, FGD6, FGF9, FGFR1, FGFR3, FGFR4, FH, FHAD1, FHDC1, FHIT,
FHL3, FIBP, FIGN, FILIP1L, FIRRM, FIS1, FITM2, FIZ1, FKBP1B, FKBP2, FKBP5, FKBP7, FKBP9, FLJ30679, FLNA, FLOT1, FMNL2, FN1, FNBP4, FNDC3B, FNIP2, FNTA, FNTB, FOCAD-AS1, FOS,
FOXA3, FOXJ3, FOXK2, FOXN3, FOXP1, FOXQ1, FPGS, FRA10AC1, FRAS1, FRG1BP, FRG1CP, FRG1HP, FRMD6, FRS2, FSAF1, FSCN1, FST, FSTL3, FTCD, FTCDNL1, FTH1, FTL, FTO, FTSJ1, FUBP3,
FUCA2, FUS, FYCO1, FYRD1, FZD4, FZD4-DT, FZD5, G3BP1, G6PC3, GAD1, GADD45A, GADD45B, GADD45GIP1, GAGE13, GALE, GALM, GALNS, GALNT10, GAPDH, GAPVD1, GARS1, GAS1, GAS5, GATA4, GATA6-AS1,
GATB, GATC, GBA1, GBA2, GCA, GCC2-AS1, GCFC2, GCH1, GCLC, GCLM, GDAP1, GDF15, GDNF, GEMIN6, GEMIN7, GEN1, GFM2, GFOD1, GFOD3P, GFUS, GGA2, GGCX, GGH, GGNBP2, GGPS1,
GHITM, GID4, GID8, GIN1, GK5, GLDC, GLG1, GLMN, GLO1, GLOD4, GLRX3, GLRX5, GLS, GLTPD2, GLUD1, GLUD1P2, GLUD1P3, GLUL, GMDS-DT, GMFB, GMPR2, GNAI1, GNAI2, GNAI3, GNAL,
GNAQ, GNAS, GNB1, GNB1-DT, GNB1L, GNL3, GNPAT, GNPDA1, GNPNAT1, GNPTG, GOLGA2, GOLGA3, GOLGB1, GOSR2, GPANK1, GPAT3, GPATCH8, GPBP1L1, GPER1, GPI, GPKOW, GPLD1, GPN1, GPR107, GPR108,
GPR137, GPR137B, GPR176, GPR176-DT, GPRC5C, GPRC5D-AS1, GPS1, GPT2, GPX1, GPX3, GREB1L, GREB1L-DT, GRK4, GRN, GRPEL1, GRPEL2, GRWD1, GSAP, GSK3A, GSK3B-DT, GSPT1, GSS, GSTA4, GSTCD, GSTK1,
GSTZ1, GTF2A1, GTF2A1-AS1, GTF2B, GTF2H3, GTF2H4, GTF2I, GTF2IP12, GTF2IP4, GTF2IRD1, GTF3C2, GTF3C2-AS2, GTF3C3, GTF3C5, GTF3C6, GTPBP2, GTPBP3, GTPBP4, GTPBP8, GUCD1, GUK1, GUSB, GUSBP1, GXYLT1, GZF1,
H1-0, H1-10, H1-2, H1-4, H2AC11, H2AC17, H2AC20, H2AC7, H2AX, H2AZ1, H2AZ2, H2AZ2-DT, H2BC11, H2BC17, H2BC21, H2BC5, H2BC7, H3-3B, H3C10, H3C12, H3C4, H4C12, H4C16, H4C3, H4C4,
H6PD, HAAO, HACD2, HACE1, HADHA, HADHB, HAP1, HAPSTR1, HARBI1, HAS3, HAUS6, HBP1, HBS1L, HCFC1R1, HCP5, HDAC3, HDAC4, HDAC4-AS1, HDAC8, HDDC2, HDGF, HDLBP, HEATR5A, HEATR5A-DT, HECTD2,
HECW2, HELQ, HEMK1, HEMK2, HERC3, HERPUD1, HERPUD2, HERPUD2-AS1, HES1, HES4, HES6, HEXA, HEXA-AS1, HEXD, HEXIM1, HEXIM2, HFM1, HGSNAT, HHAT, HIF1A, HIF1AN, HIGD1A, HIGD2A, HIKESHI, HIPK1,
HIPK1-AS1, HIRA, HIRIP3, HIST1H3C, HLA-A, HLCS, HM13, HMBOX1, HMG20A, HMGA1, HMGB1, HMGB2, HMGCL, HMGCS1, HMGXB3, HMGXB4, HNF4A, HNRNPA0, HNRNPA1, HNRNPA2B1, HNRNPAB, HNRNPC, HNRNPD, HNRNPH1, HNRNPH3,
HNRNPL, HNRNPLL, HNRNPR, HNRNPU, HOMER1, HP1BP3, HRK, HS3ST5, HS6ST1, HSBP1, HSCB, HSD11B1L, HSD11B2, HSD17B1-AS1, HSD17B6, HSDL2, HSF2BP, HSP90AA1, HSP90AB1, HSP90B1, HSPA13, HSPA1A, HSPA1B, HSPA1L, HSPA4,
HSPA5, HSPA5-DT, HSPA8, HSPB9, HSPBP1, HSPD1, HSPE1, HSPE1-MOB4, HSPH1, HTRA2, HUS1, HYAL1, HYAL2, HYCC1, HYCC2, IBA57, IBA57-DT, IBTK, ICMT, ICMT-DT, ID1, ID2, ID2-AS1, ID3, IDE,
IDH2, IDH3B, IDI1, IDNK, IER2, IER3, IER5, IER5L, IFFO2, IFI30, IFIH1, IFRD1, IFRD2, IFT20, IFT70A, IFT70B, IFT74, IFTAP, IGF2, IGF2R, IGHMBP2, IGSF11, IGSF9, IK, IKZF5,
IL15RA, IL17RB, IL4I1, IL5, IMPA2, IMPACT, IMPDH2, INF2, ING1, ING3, ING4, ING5, INHA, INKA2, INKA2-AS1, INO80B, INO80B-WBP1, INO80D, INO80E, INPP5B, INSR, INTS1, INTS10, INTS11, INTS12,
INTS14, INTS2, INTS5, INTS6, INTS6-AS1, INTS8, INTS9, INTU, INVS, IPO11, IPO13, IPO4, IPO7, IPO8, IPO9, IPO9-AS1, IPPK, IQCH-AS1, IQCK, IQGAP3, IRAG1-AS1, IRF2BP1, IRX3, ISCA1, ISCU,
ISG15, ISG20L2, ISOC2, IST1, ISY1, ISY1-RAB43, ITCH, ITFG2, ITFG2-AS1, ITGA2, ITGA6, ITGA9-AS1, ITGAV, ITGB1, ITGB1-DT, ITGB3BP, ITPKA, ITPR1, ITPR1-DT, ITPRIPL1, ITPRIPL2, ITSN2, IZUMO1, IZUMO4, JAG1,
JARID2, JKAMP, JMJD1C, JMJD4, JOSD2, JPT1, JPX, JRK, JSRP1, JTB, JTB-DT, JUNB, JUND, KANK4, KANSL1, KANSL1-AS1, KANSL2, KANSL3, KARS1, KAT14, KAT2A, KAT6A, KAT7, KAT8, KATNAL1,
KATNB1, KATNBL1, KAZALD1, KAZALD1-DT, KBTBD4, KBTBD6, KBTBD6-DT, KBTBD7, KBTBD8, KCNB2, KCNC3, KCNK6, KCNQ1OT1, KCTD1, KCTD10, KCTD18, KCTD20, KCTD21, KCTD21-AS1, KCTD5, KCTD7, KDELR2, KDM1A, KDM4A, KDM4B,
KDM4D, KDM5A, KDM7A-DT, KDSR, KEAP1, KHDC4, KHK, KHNYN, KIAA0319L, KIAA0586, KIAA1143, KIAA1191, KIAA2013P1, KIF13B, KIF15, KIF16B, KIF1B, KIF20A, KIF21A, KIF27, KIF3C, KIF5B, KIF7, KITLG, KIZ,
KLC1, KLF11, KLF5, KLF6, KLHDC3, KLHL11, KLHL2, KLHL20, KLHL21, KLHL24, KLHL27, KLHL28, KLHL36, KLHL7, KLLN, KLRG1, KMT2A, KMT2B, KMT2C, KMT2D, KMT2E, KMT5A, KMT5B, KNOP1, KNTC1,
KPNA1, KPNA3, KRABD3, KRABD5, KRI1, KRR1, KRT18, KRT19, KRT8, KSR2, KYAT1, KYAT3, L2HGDH, L3HYPDH, L3MBTL2, LACTB2-AS1, LAD1, LAMA5, LAMP1, LAMTOR1, LAMTOR2, LANCL2, LAP3, LARP1B, LARP4,
LARP4B, LARP4B-DT, LARS1, LARS2, LAS1L, LASP1, LATS1, LATS2, LBHD1, LCAT, LCDR, LCMT1, LCMT1-AS1, LCMT2, LCOR, LCORL, LDAH, LDHA, LDLR, LEF1, LEMD2, LEMD3, LETM1, LGALS3BP, LHPP
